Organism: Homo sapiens
Source: DisGeNET, all sources
Class: Disease or Syndrome

Score 0.1 to 0.3 (6):
- PCNT (pericentrin)
- RET (ret proto-oncogene)
- SRP54 (signal recognition particle 54)
- SBDS (SBDS ribosome maturation factor)
- RSPRY1 (ring finger and SPRY domain containing 1)
- DNAJC21 (DnaJ heat shock protein family (Hsp40) member C21)

Score below 0.1, mostly text-mined (9):
ACAN CALM1 CALM2 CALM3 KRIT1 GH1 LEP NPR2 CAMKMT

Disease: Slipped Capital Femoral Epiphyses
UMLS: C0149887
